Organism: Mus musculus
Source: Mouse Genome Informatics, Mammalian Phenotype annotations of single-gene genotypes

Genes whose perturbation gives this phenotype (5):
- skc8: skc8/skc8 PMID:12955145
- Hmga2 (high mobility group AT-hook 2): Hmga2<pg>/Hmga2<pg> PMID:14794889
- Fgf5 (fibroblast growth factor 5): Fgf5<go>/Fgf5<go>; Fgf5<go-Y>/Fgf5<go-Y>; Fgf5<tm1Mrt>/Fgf5<tm1Mrt> PMID:7923352; 3 more
- Gsdma3 (gasdermin A3): Gsdma3<M1Btlr>/Gsdma3<+>; Gsdma3<M1Btlr>/Gsdma3<M1Btlr>
- skc6: skc6/skc6 PMID:12955145

Phenotype: long hair
increased average length of the coat hairs
Identifier: MP:0002881
Synonyms: increased hair length
Parent terms: is a abnormal hair growth
